Gene list: Sperm Motility And Taxes
Species: Homo sapiens
Database: Enrichr library Reactome Pathways 2024
Set type: genes taking part in a curated pathway
Resource: https://reactome.org/download-data

Genes (9):
CATSPER1 CATSPERG CATSPER3 CATSPER4 KCNU1 CATSPER2 HVCN1 CATSPERD CATSPERB
